calcium ion transmembrane transporter activity
Mus musculus, miEAA, miRPathDB GO Molecular function mature

microRNAs (1):
- mmu-miR-151-5p
